microRNA set: response to retinoic acid
Species: Mus musculus
Database: miEAA, miRPathDB GO Biological process mature

microRNAs (1):
- mmu-miR-489-3p
